succinyl-diaminopimelate desuccinylase activity
Pseudomonas aeruginosa PAO1, Gene Ontology annotations

Catalysis of the reaction: N-succinyl-LL-2,6-diaminopimelate + H2O = LL-2,6-diaminopimelate + succinate.

Identifier: GO:0009014
Parent terms: is a hydrolase activity, acting on carbon-nitrogen (but not peptide) bonds, in linear amides
Aspect: molecular function
Evidence codes: IBA biological aspect of ancestor; IEA electronic annotation

Genes annotated directly (1):
- dapE (succinyl-diaminopimelate desuccinylase): enables, IEA; IBA
